# outward rectifier potassium channel activity

Organism: Gallus gallus
Source: Gene Ontology annotations
Aspect: molecular function
Evidence codes: IBA biological aspect of ancestor; IEA electronic annotation; ISS sequence or structural similarity

Enables the transmembrane transfer of a potassium ion by an outwardly-rectifying voltage-gated channel. An outwardly rectifying current-voltage relation is one where at any given driving force the outward flow of K+ ions exceeds the inward flow for the opposite driving force.

Genes annotated directly (2):
- KCNQ1 (potassium voltage-gated channel subfamily Q member 1): enables, IEA
- KCNT1 (potassium sodium-activated channel subfamily T member 1): enables, IBA; ISS

Genes annotated directly: enables, IBA (6):
- KCNK12 (potassium two pore domain channel subfamily K member 12)
- KCNK13 (potassium two pore domain channel subfamily K member 13)
- KCNK2 (potassium two pore domain channel subfamily K member 2)
- KCNK4 (potassium channel, subfamily K, member 4)
- KCNK7 (potassium two pore domain channel subfamily K member 7)
- KCNT2 (potassium sodium-activated channel subfamily T member 2)

Genes annotated directly: enables, IBA; IEA (7):
KCNK10, KCNK16, KCNK17, KCNK18, KCNK3, KCNK5, KCNK9

Further genes annotated to more specific terms (2):
KCNIP2 KCND2

Identifier: GO:0015271
Parent terms: is a voltage-gated potassium channel activity
Child terms with annotated genes: A-type (transient outward) potassium channel activity (2)
